Transcription factor: RELB (RELB proto-oncogene, NF-kB subunit)
Species: Homo sapiens
Database: ChEA3, GTEx co-expression library
Content: the 300 genes whose expression follows the factor's most closely across GTEx samples

Co-expressed genes (300):
NFKB2 SBNO2 PPP1R18 TAP1 NFKB1 BCL3 IRF1 ELF4 RIPK2 TNIP1 GABPB1 CASP4 MAP2K3 ZNF267 SP110 HELZ2 POLR1H ISG20 PTPN2 IFNAR2 RARA RHBDF2 TNIP2 CXorf38 ZNF394
BACC1 GLA PATL1 RNASEK FERMT3 PSMB9 PSMB8 ZNFX1 TYMP NXT1 HELB NFKBIE IRF7 BIN3 RELT BBC3 GRAMD1A CLIC1 UBALD2 IL27RA STX11 MIR3667HG TRIM21 HLA-A HLA-L
THOC6 SCO2 PTPN1 BATF ARPC1B PPP4C STK17A REL RAC2 LITAF TRIM38 LYN PTPN6 SP140L TRPV2 CD99P1 IL2RG MLKL PRKD2 SASH3 IRF2 SNORA64 MICB ELL TAPBP
VASP CASP1 AGO2 MYO1G TGFB1 RNF113A VTI1A SP100 HLA-F PLSCR1 HLA-B SNX20 PSMB8-AS1 ARHGAP30 BAX TNFRSF10A CARD16 RFC2 PSME1 NUTM2B-AS1 NLRC5 CYBA SNHG15 PLEK IFI30
PSMB10 LSP1 DENND1C NOP10 NRROS STX4 SIPA1 IFNGR2 TNFRSF4 TNFAIP3 DOCK2 ADAM8 CMTM7 ACAP1 VAV1 HCP5 TNFAIP6 RMC1 RHOG PIK3R5 TAGLN2 NFKBID PLK3 RILPL2 MOB3A
RAB8A CD37 RAB43 GPR132 ABI3 CGAS IL4R GMIP ARID5A STK4 IFI16 RELA GRK6 SECTM1 LINC00528 CRTC2 NMI MFNG PPCDC NRM IGFLR1 TLE3 SEMA3F-AS1 LCP2 RIN3
ABT1 ZNF586 IL12RB1 FMNL1 PTPN22 NCF1 TRIM25 APBA3 TRADD UNC93B1 TAP2 ST8SIA4 ZC3H12A CYBC1 ADGRE5 MYD88 GPSM3 BRMS1 RASAL3 ZNF787 PIK3CD KDM6B CDK2 IL18BP LIMD2
PGS1 MCTP2 CD86 WAS ITGB2-AS1 PDE6G RUBCNL TRAF3IP3 HCST STK10 IL10RB CARINH PVT1 ANXA2R SH2B2 PNP MX2 LAPTM5 COTL1 NINJ1 JAK3 ARHGAP45 RBM15 DEF6 GRAP
NCF1C SNORD35B ARID3A FXYD5 BAZ1A MEF2B SNRPB ADPGK KLHDC7B HSH2D TCIRG1 VMP1 DEDD TMEM106A CYTH4 LILRB2 GPR65 PFN1 PXN-AS1 HTRA2 TBC1D10C CD300A MCUB IRAK2 ALPK1
PARVG APOBEC3D SNORD10 DOK1 IKZF1 MAN2B1 UNC13D CORO1A PRELID1 BCL2L12 BTK HLA-J GNGT2 THEMIS2 RHOH LAT2 HLA-E IL24 ARPC4 SH3BGRL3 MSN SLC15A3 WDR55 DTX3L NCF1B
UCP2 NCKAP1L CEBPB ZBP1 MXD3 GRAP2 P2RY8 PPAN CCNK ICAM1 TRABD NOCT GMEB1 ARHGDIA RGS19 PSTPIP1 CDC42SE1 BACH1 CYTIP CD300C LILRB1 SHKBP1 UBASH3A ZNF581 RPS6KA1
LST1 KLHL6 TYK2 CD52 ISY1 RIPK3 CD53 LTB TNFRSF9 TNFRSF1A LY86 ZC3HAV1 ARHGAP25 CASP10 PATL2 PCED1B-AS1 UBE2D3 INPP5D CSK LCK CCDC9 SIT1 IFITM1 SLC15A4 APOBEC3G
